Organism: Candida albicans SC5314
Source: Gene Ontology annotations
Aspect: biological process
Evidence codes: IBA biological aspect of ancestor

Genes annotated directly: involved in, IBA (4):
- CAALFM_C400590CA (uncharacterized protein)
- CAALFM_C405160CA (uncharacterized protein)
- CTA1 (Cta1p)
- SNF7 (ESCRT-III subunit protein)

Further genes annotated to more specific terms (12):
AGE3, CAALFM_C202000WA, CAALFM_C203410WA, CAALFM_C302080WA, CAALFM_C701660CA, GLO3, PGA63, SAR1, SEC12, SEC13, SEC23, SEC24

GO term: vesicle budding from membrane
The evagination of a membrane, resulting in formation of a vesicle.
Identifier: GO:0006900
Synonyms: membrane evagination; vesicle biosynthesis; vesicle formation
Parent terms: is a vesicle organization; is a membrane organization; part of vesicle-mediated transport
Child terms with annotated genes: vesicle coat assembly (4); COPI-coated vesicle budding (2); Golgi vesicle budding (3); COPII-coated vesicle budding (9)
